Regulon: AT2G03500 binding targets (part 1 of 2)
Species: Arabidopsis thaliana
Database: Plant Cistrome DAP-seq (O'Malley et al. 2016)
Family: G2like
Product: Homeodomain-like superfamily protein
GEO sample: GSM1925308
Assay: DAP-seq on native, methylated leaf genomic DNA
Peaks: 12731
Target rule: peak summit from 1,000 bp upstream to 200 bp downstream of the gene start

Genes with a peak near their start (3607):
BGAL12, AT5G46380, AT4G01865, ABCC15, AT5G14390, AT1G48570, UMAMIT19, AT3G59500, AT5G24820, B120, AT5G42930, CPK17, AT1G31910, AT3G25970, AT2G19350, AT3G46390, SLD2, AT5G66985, CYP708A3, AT1G30890, AT4G25610, AT3G51120, AT2G14810, AT1G23724, PNP-A,
AT4G37220, AT2G03630, AT3G48570, AT4G39810, BT5, AT1G27550, TAF7, AT5G24460, AT3G07250, AT4G23580, AT5G16660, ENODL11, AT5G24840, AT3G20980, HT1, AT3G10120, AT3G42148, AT5G44050, EIL2, BZIP34, AT1G08005, AT5G37570, AT1G28135, AGO9, NAC006,
FBA8, AT2G47350, AT2G25305, AT5G37710, AT4G11990, GPX4, AT2G43255, AT1G64820, UNE14, AT3G51930, AT1G52460, AT1G51400, AT3G15351, AT2G20970, AT3G51290, AT5G60560, AT4G21895, AT5G25750, AT4G34360, AT1G05950, NDC1, G6PD2, DGAT2, AT1G49900, AT5G62900,
UMAMIT46, AT1G22610, AT2G45250, EICBP.B, XIG, AT2G24530, AT1G23410, AT2G26030, AT1G07520, AT1G30455, AT5G38270, HRS1, AT5G61260, ILL1, MGT4, AT4G14104, APC2, RSL2, AT1G15045, PHOT1, AT3G03240, AT4G18740, VRN2, AT3G29375, AT5G16590,
AT5G16300, PATL2, DCAF1, AT3G19970, AT5G62820, CIPK20, AT1G80880, AT4G09520, AT2G03930, AT4G32475, AT3G61680, AT5G25000, AT3G05320, AT3G50860, AT5G61510, AT1G61860, AT3G59210, AT3G53560, AT5G04000, AT4G11985, AT5G20640, ATCHR12, AT5G35430, AT2G20500, AT3G25790,
AT1G75650, MEF19, HSFB4, ALDH10A9, AT4G04690, AT2G13272, AT4G17070, NLA, SAG12, SmD3, AT3G18215, AT4G18690, AT5G44330, AT3G22670, AT4G18930, AT4G24200, MEE13, CYP704A2, AT5G51260, AT3G62940, AT5G45560, AT1G55770, AT3G62010, AT5G15845, AT3G62422,
AT1G68930, MYB88, AT3G55550, AT2G46910, MRU1, TEJ, AT2G40760, AT5G66558, AT1G12660, AT2G04070, AT1G70740, AT1G61400, AT1G58007, ALG10, XBAT35, AT4G38900, AT5G45580, CIB5, mMDH2, AT1G52470, AT4G25150, AT1G61260, AT5G13200, AT4G19010, PRA1.H,
AT3G22040, AT1G53410, AT1G17345, CIPK15, AT2G24370, AT4G00585, EDR2, AT2G24020, MOS7, AGP22, SYN1, AT1G04420, AT1G11110, AT3G27555, AT3G27220, AT1G16810, AT1G50110, LON4, DUT1, AT5G14050, G3Pp3, AT5G15480, AT1G27860, LBD14, SAG24,
TTG1, AT3G30235, SIZ1, AT3G48030, AT1G06645, AT4G07675, MAPKKK14, AT5G22610, GDPD5, AT4G20480, CCT1, VDAC2, pBRP2, GLN1;4, AT4G16360, AT5G54890, AT1G19620, PGIP2, AT5G60460, AT5G53592, AT1G61850, AT1G51770, AT3G28430, MIR169e, AT1G24420,
AT2G01275, AT1G76250, AT1G80120, UBC17, AT5G53048, AT1G17160, GDH2, ARI4, AT2G20740, AT4G12917, SLD5, AT5G23710, AT3G57630, AT5G60963, AT1G14210, AT1G49475, ABCC5, AT2G37195, AT1G23670, AT1G14020, STN7, GH9B17, EML1, PHT4;1, AT3G10440,
AT1G25550, AT3G30320, ARL, AT5G16130, AT2G16594, ENOC, PCNA2, AT4G22840, NPC4, AT3G09925, AT5G47170, AT2G06095, TGA3, HMA2, RBP47C, AT4G14105, AT4G03600, AT2G25510, AT1G52870, AT1G09280, AT1G26350, AT1G65950, AT59, AT1G72175, PLC2,
AT5G18920, ORC4, AT5G53150, YSL1, AT5G19420, RPE, PGSIP3, IDA, AT5G46874, ARF1, AT5G20885, SAG13, AT1G23140, PHB5, AT1G74940, LACS6, AT1G63660, AT4G33666, AT1G13670, AT1G64100, AT3G09860, AT4G36850, RR22, AT5G20447, GLIP6,
AT3G15080, AT1G66190, RALFL2, SK20, VDD, PEPC1, AT1G23610, SKIP, CIPK9, DGK3, AT3G06620, AT2G40260, AT5G01542, AT2G25360, GDU6, SHL1, NRPB8A, AT5G17740, AT3G10195, AT1G12760, MOT1, AT1G78420, ALA3, AT1G69340, LOG2,
FCLY, ALA1, MGDC, AT4G34170, PRK, AT4G00500, AT4G02055, AT5G06260, AT5G45290, CIPK23, AT1G58280, AT5G65600, AT4G24170, AT1G55760, AT1G72840, AT1G75620, AT3G53310, GPAT9, RNS1, BSL2, AT1G44740, ENO1, AT5G26990, AT1G80510, AT1G75810,
AT2G36090, ESK1, EIR1, AT5G53880, AT5G09620, AT3G18840, AT5G05010, AT4G08230, UNE17, AT5G38180, APL1, CYCP4;2, AT1G45545, AT1G76185, PTAC17, AT1G26580, AT2G25130, PP2C5, FSD3, AT3G08990, AT4G13955, AT2G33760, AT5G16230, AT5G09310, LTA2,
AT3G53740, AT2G24205, FLD, AT3G18880, AT5G64541, AT1G14960, AT5G19120, PCR11, AT2G47320, AT1G71360, AT5G39020, MIR842, AT5G55570, AT4G35410, AT1G61790, GATA10, AT4G02180, AT3G46950, AT3G21790, CBL6, AT3G52302, ASN3, ARF6, LBD39, EXPA2,
AT5G55400, AT1G13920, AT1G72660, RLK1, AT2G12977, BZIP53, AT1G19210, AT3G57840, AT1G62010, AT5G59020, AT2G05140, HSFA1E, AT2G19270, AT3G50040, AT3G17480, ARF16, AT5G49280, AT3G52920, ABCA4, TROL, AT1G27480, HSF1, AT4G17960, CYP735A2, AT2G15710,
AT3G61770, AT3G53840, AT3G25233, LOG1, RAN3, MIND, AT2G36145, AT1G54217, AT5G57610, AT3G57460, AT1G09680, AT5G23650, AT2G37730, MEF20, AT1G13200, AT4G21950, AT2G04690, AT3G49551, AT3G09040, CPK27, AT3G09480, AT5G41270, SR1, AT1G73440, AT1G53620,
EXPA4, Cand3, SBT1.3, AT5G52901, SCRL20, CCS52A2, AT3G59910, AT3G10116, AT5G15420, AT1G31490, AT5G46810, AT3G18720, AT3G28680, ArRABA1h, AT1G30700, AT3G16020, S6K2, SUS6, AT4G18110, AT2G35736, CSLB06, ATG8B, AT4G18090, AT2G19700, UBC8,
TTN1, PUP5, AT5G55510, AT3G14172, AT5G53045, AT3G50210, OPS, AT4G11355, SP1L4, AT3G23170, DEL3, PHT1;2, AT5G26731, AT1G17430, FLA20, AT2G33960, AT3G52870, MKK4, AT4G12670, FT, AT4G31248, AT2G30850, AT4G18080, AT4G37180, ATZW10,
AT5G05985, HDA08, AT3G59290, AT2G22730, AT2G44860, SEC22, AT3G60961, BMY2, AT5G47130, AT4G38980, AT2G37420, AT4G13840, PHT1;6, AT2G39210, AT4G21902, AT1G10720, GRF6, AT2G01160, AT5G02760, AT5G65015, AT2G38646, AT3G09500, XIF, SCPL49, AT2G22110,
ORP2A, APT4, AT4G09940, AT3G48980, PRR9, RHS16, NUDT24, SAR1, AT1G66210, AT4G10160, AT1G50880, AT4G26990, AT4G19110, CYP71B4, AT5G21005, AT1G26650, AT1G54050, AT1G60370, AT4G13580, AT2G21690, AT3G59730, AT1G64590, ACA1, ALDH2C4, UBQ10,
AT2G28440, PDCB5, AT1G27070, AT1G26400, AT5G39630, AT5G28000, PEN3, CRD1, AT5G42610, SOB5, ATOEP16-2, AT4G04360, AT1G34050, AT5G66564, AT1G15772, AT1G17450, RALFL5, DSS1(V), AT3G55710, RABC2b, NIP1;2, AT5G03420, AT2G24250, AT5G53310, AT3G01960,
AT1G58230, SOT12, AT5G35110, AT5G62110, SOT17, DREB2B, GGT2, AT5G18910, AT2G28150, AT5G55880, AT3G43580, AT5G14880, AT5G52552, AT3G01010, AT2G28580, TPR15, AT5G10740, AT3G49307, MAP18, AT1G18980, TCP8, AT5G15180, FYPP3, AT2G36632, AT3G20978,
AT3G58320, TRIP-1, ATL2, PP2C74, AT2G42388, SAT32, MUR1, NAGS2, AT1G62310, AT2G31730, AT1G76350, LCR43, LCR37, AT1G31950, SDH7, CRK7, AT1G22100, SMP2, AT3G45285, NF-YC3, AT3G19780, AT3G27150, AT5G67050, AT1G74490, AT1G19750,
CSDP1, UCC3, WRKY71, PATL1, AT5G10020, AT3G53402, ARC5, PAP28, AT4G29410, PDE345, AT3G48840, CTEXP, DNF, LGT8, AT4G37560, AT4G30570, AT1G13750, AT5G58330, LATE, AT2G16595, AT2G33815, AT1G52780, PGM3, AT4G28480, AT5G20390,
RLK, EDA5, AT5G17340, MIR408, AT3G44510, AT2G39640, AT2G20595, RRP4, AT5G40690, RSW10, AT1G17147, AT2G17020, AT1G61020, AT5G46990, TIM23-1, PARG2, AT1G12938, CYP709B1, KMS2, AT4G19045, RPL3P, EXO70G1, GATA5, WRKY54, AT5G66340,
CDC48B, AT4G13030, AT5G25850, AT2G31010, AT5G49690, CP33, AT3G13680, AT2G21130, YSL7, AT5G06670, STP12, AT5G52270, AT3G24180, AT1G72120, ATJ6, AT2G32840, AT1G70900, PLSP1, AT3G55665, PRN, AT1G23590, SKIP3, DAW1, AT3G03080, AT5G37410,
AT2G36053, RLP45, AT4G20160, TBL16, AT3G24000, AT1G06620, AT4G13968, MGP1, RAB1C, AT2G02050, ECT7, AMY1, AT4G18372, AT5G35690, SIGE, TUB2, AT3G26050, AT2G41920, EXO70A2, AT1G19170, AT4G05310, PHB3, AT3G53065, SAUR27, LBD27,
ARR3, AT2G20050, AT2G31035, FOLK, HBP5, AT3G51640, AT4G30040, AT5G61310, AT4G36750, SAUL1, AT4G28260, HA7, AT2G28620, AT1G28640, AT1G59835, AtLEA4-1, AT4G33490, AT1G55230, MEF7, AT5G51580, NRPB10, OPT9, AT1G30960, AT5G26800, ELF4-L2,
AT2G34400, AT1G20790, AT5G53540, AT1G20540, AT5G56730, AT5G23850, TBL3, AT5G43211, AT3G55790, AT3G09020, TAO1, AT1G43630, FAC19, AT4G00270, AT5G10190, PPa2, AT3G01311, AT2G14860, AT2G46060, PMT1, AT2G46140, AT3G50640, LACS7, AT2G21185, TBL15,
MIR164a, SNC4, AT1G69510, PP2-B1, ZW18, AT3G56180, AT1G45238, AT1G56090, AT1G21370, AT3G56420, AMT1;5, AT2G31690, AT2G20670, AT5G49640, AT2G18370, AT4G29360, EMB2219, AT2G46170, AT4G21880, NAC024, AT1G27710, AT1G62301, LOX5, AT5G54820, AT4G39970,
SEP2, UAH, TIP1;3, AT3G24420, AT5G39840, GG1, AT1G54070, AT5G44690, RALFL31, AT1G21065, FRO2, AT3G24510, AT1G19000, AT2G20597, EIF2 ALPHA, AT2G39490, AT1G67780, MRL7, AT4G03505, AT2G16300, AT1G16500, FRS3, AT5G60590, ARP8, AT4G27850,
PGM, XRCC2, AT1G80950, AT5G16860, CJD1, PHT1;1, AT5G32450, AT2G33260, AT2G27980, AT3G02960, AT3G50337, AT3G21945, RHD1, AT1G35537, AT5G44562, AT3G58110, AT1G19200, AT3G50550, AT1G67470, AT2G38160, AT5G67540, NF-YA4, SQD1, AT3G61962, GLP9,
PME1, AT2G41780, AT3G15630, AT4G10730, ZIP2, AT2G33160, AT4G28440, AT1G56085, AT5G47980, AT3G48480, AT5G56200, PPa3, MSS3, AT4G31680, AT2G10921, AT5G57580, PFK7, CYP71B31, AT4G26350, AT1G54020, AT5G16450, NP2, NG1, HPL1, FBA6,
PPC3, AT3G46666, AT5G36190, WIH1, AT4G34310, HMGB3, AT1G53660, AT3G49796, AT5G49540, AT3G63230, DUF7, AT1G20800, AGD4, AT4G18520, AT2G43310, AT5G61400, AT3G14030, WRKY30, AT5G28150, AT1G04030, PPCK1, ARI1, AT5G10690, AT1G08040, AT1G14480,
COR15A, AT2G34580, AT5G23750, AT5G46915, AT1G33530, AT4G32230, AT1G62270, AT2G32350, AT4G05060, AT2G17140, PIP2;4, AT2G32710, AT2G22060, AT4G21323, AT4G28430, AT5G04120, AT4G02860, AT4G36700, LCR55, PFA-DSP3, AT1G48040, ABF2, SPS2F, MTM2, AT4G15680,
AT2G20590, AT5G35631, FTSH12, AT3G18790, HHP4, AT5G05520, AT1G29880, AT3G05675, AT2G29995, AT2G29590, AT2G05420, LNO1, AT3G13150, SCPL43, AT5G55690, VPS20.1, AT1G13360, AT5G40700, AT1G54650, AT4G10080, AT5G53205, AT5G01380, AT3G12350, AT5G05790, LIN2,
sks12, AT5G56670, AT4G34630, AT5G61550, WR3, AT3G61280, AT5G51780, BRD4, BBX12, AT1G71500, BETA-OHASE 2, ATCS, AT3G11591, SCRL22, AT5G24890, AT2G34810, AT2G37400, AT4G35905, AT5G11640, AT4G34550, AT2G27260, RLP3, AT5G06890, GH9A3, AT3G58800,
SLD1, SBT5.4, GONST2, AT4G27250, LINC2, SUB, AT3G28958, AT3G44620, AT3G21000, AT3G53611, TOP3A, CPK26, COR413IM1, AT3G01313, BZIP28, CCA1, AT3G51720, ANNAT8, PUP14, AT2G22088, AT4G29310, AT4G14251, AT5G02970, LBD35, AT3G01310,
LCR17, AT5G48050, AT5G52550, AT4G39880, AT5G23430, NAKR2, AT1G53163, AT1G33110, AT5G37430, AT3G15430, MIR447a, BTI3, LURE1.1, AT1G79100, AT4G39986, PMSR2, AT1G22630, AT3G15356, AT1G08180, TCP12, AT3G13820, AT1G23690, AT2G44870, AT1G20460, AT1G14315,
AT2G29810, PSY1, AT1G52860, PHT4;3, SIM, AT3G46990, AT4G29250, SCRL27, AT5G50270, GLU2, AT1G26100, ChiC, AT5G67620, AT1G76280, PEX11C, AT3G01360, AT5G61360, AT1G33670, ACS2, PS2, WRKY9, AT1G67170, ABO1, AT2G42270, AT1G21660,
AT5G37030, MS2, MC9, ALE1, AT5G06180, AT2G24670, scpl18, MLO9, AT5G37667, AT3G52570, ER, NLP7, AT2G46915, AT1G10690, AT5G67150, AT4G01328, AT5G41320, AT3G42770, AT2G27390, AT2G34123, AT1G03022, FUM1, PEPR1, AT1G28530, AT5G28190,
AT4G02840, AT5G63190, AMT1;4, AT1G77600, PRORP1, AT3G09030, RABG3c, AT3G50200, AT4G10500, AT4G31010, PLDALPHA3, AT3G55960, NGA3, AT5G18630, AT2G44000, TIL2, DGD1, AT1G45240, bZIP7, AGL105, AT5G17190, AT3G11470, AT1G76640, CPSF73-I, AT5G49390,
AT2G17280, AT2G28430, AT3G20620, AT2G17160, AT3G14390, AT5G39730, AT3G49740, PAP6, SRF3, PHT1;7, AT4G18810, AT3G04250, SOG1, AT3G45210, GATL6, CXE5, RAC10, AT1G67920, NDA2, AT1G55290, AT1G45165, IDH2, AT3G12180, AT2G30890, AT3G08650,
MEE23, AT3G09340, TDP1, AT5G66817, AT1G72500, SAC52, AT5G41120, AT4G18440, AT5G01320, HAG2, AT3G10760, AT5G48775, ANNAT1, AT4G00590, MGT9, AT3G17155, JAX1, AT1G64295, AT5G37270, ACT2, PSBY, LBD8, ELC, PEX3-1, MEE51,
AT2G46200, YSL2, MIR472, AT4G03570, AT2G38740, STY2, UGT76D1, APR2, AT5G50423, AT3G45950, ACLA-3, AT1G49015, AT2G40460, MIR447b, AT1G57760, AT1G52430, LOH1, PRA1.B4, AT5G67510, DWA1, MIR168a, AT2G36210, AT1G31990, AT2G04380, TIP,
AT3G27968, EIL1, AT1G10000, AT5G41590, AT5G56452, GRP4, AT4G04630, AT2G22201, AT1G64830, AT4G30940, AT1G72900, AT5G43150, AT4G37110, AT5G55840, AT4G39630, AT3G04210, PDLP7, AT5G18730, OXP1, AT2G02410, AT5G54090, PWP2, AT3G62930, SAP7, AT1G18550,
AT2G30350, AT5G09890, PKp3, AT5G55580, AT5G66567, MIR395f, MAKR5, AT5G12100, AT5G57885, AT5G61390, AT4G16155, PGDH, TOC132, AT4G32480, AT3G57062, TPPH, AT2G31271, MEE56, AT1G56620, AT4G14165, AT1G56660, AT1G76290, AT3G55870, AT3G03370, TUA2,
SRPK4, MC8, AT4G03450, AT2G40745, AT5G57710, AT5G43910, JLO, GLE1, AT4G23970, AT2G40270, MIR157c, ELO1, AT4G30370, AT3G50620, UGT71C2, DRS1, AT5G54340, NF-YB12, AT5G18750, AT5G42770, AT5G17980, AT5G51730, INDH, AT5G13770, PLAT3,
GPP1, AT1G14010, AT5G57400, HUB2, CYCT1;4, AGL97, AT2G33170, AT4G29790, GAPC1, AT5G24830, AT3G51075, MAC5B, B ALPHA, AT3G19230, MIF2, AT1G77560, AT5G65340, AT5G01225, WIH2, SMT1, CEP2, AT4G15715, AT2G15500, AT1G59725, NF-YA7,
MET1, AT5G24260, AT1G49700, AT4G01210, AT2G36355, AT1G77570, AT1G61780, AT5G41860, ACS10, HTA8, AT5G52330, LBD2, AT4G00390, AT1G50410, GH3.3, ERF104, MIR399d, AT3G27831, GDH3, AT1G54880, AT5G08415, AT2G17190, GID1A, AT2G34740, RAS1,
AT1G16445, SYP42, SUVH1, AT3G11825, XTH12, AT4G34500, AT3G53010, CYP93D1, AT5G56570, HB40, AT3G07273, A/N-InvB, AT2G34970, PAP14, BRCC36B, CYP71B25, NUDT16, AT5G39390, AT1G04090, AT4G02610, XIE, SDH4, AT2G29820, NTT1, KIWI,
AT3G30160, WRKY31, AT5G10680, EXO70E1, AT1G26771, AT5G37420, GBF3, U2AF35B, MUB5, AT5G65570, ATSPS4F, AT3G60410, AOS, CSY1, AT3G18870, AT3G14260, TBL26, AT2G27610, AT4G02725, AT1G68670, ATG3, ALN, PHT1;5, AT1G67930, ABCF2,
AT3G03776, AT5G09450, AT3G50320, AT3G13980, GDPD6, AT2G09795, AT2G38350, WRKY32, AT1G59850, AT1G16430, AT5G37890, AT2G23321, AMT2, AT2G40500, AT1G37113, AT1G67620, ABCI11, ROC5, AT5G41560, AT4G19520, PAPS2, AT1G26640, AT3G03790, AT4G21366, AT1G01880,
AT2G46550, TPR1, AT1G18410, EIF4B2, LHCA4, AT1G07940, AT3G12850, AT1G08580, IMS2, AT4G37100, AT5G62080, LIF2, APG10, AT3G07260, THA2, AT3G45955, AT3G10060, PAP5, NP3, AT1G06710, AT3G09100, LTI78, NSP3, AT5G07770, RPS5A,
AT1G73325, GSTL1, AT5G64670, AT5G59450, AT3G58130, FAAH, AT2G17650, EMB2799, FAS1, AT2G02060, AT3G11060, AT5G25640, CHR8, AT1G52540, AT1G65900, AT3G29152, AT5G14600, AT5G03030, AT2G30600, AT2G27160, HDG1, AT3G15040, RPF2, MAB1, AT3G53400,
AT2G24600, LACS8, AT3G57750, HEMC, AT4G31130, AT1G69160, AT4G36580, AT5G11250, GalAK, AT3G61800, GGH2, PAF1, mSFC1, AT3G44810, PHS1, AT4G08875, AT3G22980, RCI3, RHS12, AT5G20120, AT4G32375, AT2G18670, AAP8, AT1G18420, PRA1.B3,
AT3G23020, AT3G62380, PAP10, AT3G61111, CYP705A6, CHAT, AT2G22620, GSR 1, CHL, AT2G41790, AT5G43950, PLL5, AT4G16630, ATU2AF35A, AT5G49850, TDX, AT5G56920, UGD3, AT5G56120, AT1G23460, AT1G66820, AT3G58230, AT1G54575, RAB28, AT5G42370,
FH, AT3G26490, AT2G12461, AT5G38580, AT3G51280, PUB17, AT5G09910, AT5G10745, RPT2b, AREB3, NPY5, PAP16, AT3G08880, TCP2, AT1G72480, AT1G66553, AT2G18240, AT5G19590, AT3G08520, PRL, AT1G74730, AT4G29370, AT3G58430, CLE45, CYP91A2,
AT1G63490, AT1G33080, ETP1, AT3G10415, AT2G23530, AIG2L, AT3G44240, MEE49, DMC1, SIRANBP, AT1G07070, MIR399e, SHA1, AT2G25560, AT4G29990, FRS12, TBL11, AT5G47490, AT2G31005, AT1G71000, c-NAD-MDH3, AT4G14815, AT4G14170, SYP23, LRX2,
AT5G59610, AT1G33680, AT1G54840, AT4G11770, AT4G16745, AT3G07480, AT5G34780, AT5G46040, ARFA1F, AT3G48460, AT4G21630, AT1G62510, AT2G19220, GolS3, TRM23, OPT1, AT4G14330, HAG1, AT1G13810, AT1G65342, AT3G25030, AT5G08391, Fes1A, AT5G52690, AT5G14330,
MIOX5, AT5G08570, AT1G29180, CRF4, AT4G38290, AT5G15175, EDA39, GSR2, AT1G55200, AT3G49055, RER1B, PPCK2, AT3G42390, AT3G58220, AT5G03545, AT4G30240, SHT, PAP11, BETA-TIP, AT4G12940, AT1G06590, AT5G56190, AT4G31240, AT3G11070, AT1G56350,
AT5G61100, UBP19, AT3G45440, AT5G07710, AT1G15030, AT2G39790, AT3G62640, VFB2, AT3G50845, TIM23-2, AT4G26950, AT1G34060, AT1G75640, AT1G68230, AT1G29540, NIP2, AT5G06440, AT1G70640, AT4G30260, NRT2.6, SIR, AT5G47740, UPS2, AT3G61678, AT5G62560,
AT2G34190, AT2G33000, AT2G45500, MGL, AT1G52310, AT4G21215, AT1G36920, AT3G23245, AT1G02391, SOBER1, AT1G59860, AT3G60980, AT2G35733, GSL05, AT3G10430, ZAT7, AT5G11080, AT1G23110, AT1G70030, AT5G18190, AT1G20225, ABC4, AT1G11560, ENODL5, AT5G12970,
AT3G49820, SKIP4, AT5G20670, AT1G29140, AT3G55600, AT2G40110, SDG2, GYRA, AT2G25370, AT1G62250, ALDH11A3, AT5G62730, AT4G37090, AT1G13970, KUP7, RALFL18, SDG40, AT3G10820, AT3G02270, CDKB2;2, AT1G41875, TLP1, AT2G32750, AT3G08750, AT3G44330,
AT3G06480, AT1G19660, AT4G19880, AT4G19112, D6PKL1, HB-7, AT4G01735, AT2G38820, AT5G54560, AT5G11730, APS1, AT5G41840, CAT6, AT1G51610, ATCSLB05, BMY3, AT5G40590, PLDALPHA2, AT4G38340, AT3G60910, AT1G26200, AT3G25720, ABCG20, ckl12, AT1G53610,
XTH28, AT4G23390, PUP4, AT5G35475, AT1G23160, AT1G65780, IMS1, U3D, GATA6, AT2G27630, AT2G33250, MIR827, AT2G22802, AT2G39500, CYCP3;2, AT4G02220, ENODL8, SYP121, AT1G20940, AGC1.7, AT1G30800, AT1G33830, AT2G30560, AT1G32280, AT4G19500,
AT5G64505, GSTU14, AT1G19160, AT3G62310, CYP86B1, AT1G78140, CINV1, GSTF9, AT1G07705, LPA66, ENODL22, AT4G08869, ARF17, IDN2, AT5G56160, AT3G59845, PLA2-BETA, AT5G51570, AT3G16200, AT4G01740, AT4G15810, DSS1(I), AT4G11440, AT1G71850, AT5G39471,
MIR407, AT1G62181, TCX2, AT4G17950, AT1G78830, PNC2, AT5G03435, AT2G24735, DUR3, AT3G45460, XRN3, EMB1135, AT3G19035, IRT3, AT3G46540, AT3G11770, PHS2, CRK10, RLP50, AT2G16050, AT4G05631, AT5G57310, AT3G17230, UVR3, NAP,
AT1G60230, AT5G49500, AT1G62045, AT5G13720, AT1G53210, TT1, EDA35, DEG7, AT1G51380, TUB7, AT3G53360, FRS7, AT3G22142, AT5G08450, AT5G18940, AT3G13030, KCS12, AT1G15370, AT3G49550, MIR403, ACR4, LUH, AT3G03170, SYP81, AT2G31490,
PPD5, HCF244, AT1G33900, AT3G57980, AT2G01740, TRH1, AT3G50925, PLC5, AT1G79090, FC2, ARFB1A, PHT3;1, AT5G20400, MIR169g, AT1G04850, PPC2, AT3G13700, UCH3, CHUP1, AT2G33420, AT1G12330, AT4G14260, AT1G73660, AT3G57680, AT5G15430,
ACR10, AT4G28030, AT5G20160, AT1G63750, AT2G21550, RFI2, AT1G55700, DRD1, AT4G04972, PI4K GAMMA 7, CRR28, AT5G66790, AT4G10740, AT3G54625, FUT4, UPS1, AT5G28740, AT2G45720, AT4G03260, FMA, AT1G68180, MLO3, AT1G60340, ATCRT1, AT1G23052
